Organism: Xenopus laevis
Source: Alliance of Genome Resources disease annotations
Evidence codes: IEA electronic annotation

Associated genes (20):
- alb.L (albumin L homeolog): marker via orthology, IEA based on ALB (Hsa)
- alb.S (albumin S homeolog): marker via orthology, IEA based on ALB (Hsa)
- cd40.L (CD40 molecule, TNF receptor superfamily member 5 L homeolog): marker via orthology, IEA based on CD40 (Hsa)
- cd40.S (CD40 molecule, TNF receptor superfamily member 5 S homeolog): marker via orthology, IEA based on CD40 (Hsa)
- cd40lg.L (CD40 ligand (TNF superfamily, member 5, hyper-IgM syndrome) L homeolog): implicated via orthology, IEA based on CD40LG (Hsa)
- cd40lg.S (CD40 ligand (TNF superfamily, member 5, hyper-IgM syndrome) S homeolog): implicated via orthology, IEA based on CD40LG (Hsa)
- cd86.L (T-lymphocyte activation antigen CD86 L homeolog): marker via orthology, IEA based on CD86 (Hsa)
- cd86.S (T-lymphocyte activation antigen CD86 S homeolog): marker via orthology, IEA based on CD86 (Hsa)
- dnmt3a.L (DNA (cytosine-5-)-methyltransferase 3 alpha L homeolog): marker via orthology, IEA based on DNMT3A (Hsa)
- dnmt3a.S (DNA (cytosine-5-)-methyltransferase 3 alpha S homeolog): marker via orthology, IEA based on DNMT3A (Hsa)
- fas.S (Fas cell surface death receptor S homeolog): marker via orthology, IEA based on FAS (Hsa)
- il10.L (interleukin 10 L homeolog): implicated via orthology, IEA based on IL10 (Hsa)
- il10.S (interleukin 10 S homeolog): implicated via orthology, IEA based on IL10 (Hsa)
- il18.L (interleukin 18 gene 1 L homeolog): marker via orthology, IEA based on IL18 (Hsa)
- il18.S (interleukin 18 gene 1 S homeolog): marker via orthology, IEA based on IL18 (Hsa)
- itgb3.L (integrin subunit beta 3 L homeolog): implicated via orthology, IEA based on ITGB3 (Hsa)
- plat.L (plasminogen activator, tissue L homeolog): marker via orthology, IEA based on PLAT (Hsa)
- ptpn22.L (protein tyrosine phosphatase non-receptor type 22 L homeolog): implicated via orthology, IEA based on PTPN22 (Hsa)
- tgfb1.L (transforming growth factor beta 1 L homeolog): marker via orthology, IEA based on TGFB1 (Hsa)
- tgfb1.S (transforming growth factor beta 1 S homeolog): marker via orthology, IEA based on TGFB1 (Hsa)

Disease: autoimmune thrombocytopenic purpura
A primary thrombocytopenia that involves relatively few platelets in blood as a result of autoantibodies.
Identifier: DOID:8924
Synonyms: AITP; Autoimmune Thrombocytopenia; autoimmune thrombocytopenias; autoimmune thrombocytopenic purpuras; idiopathic thrombocytopenic purpura; Idiopathic Thrombocytopenic Purpuras
Parent terms: is a primary thrombocytopenia; is a Thrombocytopenic Purpura
